# prothoracic tibial bract

Organism: Drosophila melanogaster
Source: FlyBase phenotype annotations (phenotypic class, or the anatomical structure affected)

Any bract (FBbt:00005180) that is part of some prothoracic tibia (FBbt:00004665).

Genes whose perturbation gives this phenotype (3):
- Dll (Distal-less): Dll<17> (somatic clone) PMID:9303541
- RasGAP1 (Ras GTPase activating protein 1): RasGAP1<rI533> PMID:1547500; RasGAP1<B2> PMID:1547500
- dsh (dishevelled): dsh<1> PMID:8149913

Identifier: FBbt:00004278
Parent terms: is a bract; part of prothoracic tibia
